Organism: Drosophila melanogaster
Source: Gene Ontology annotations
Aspect: molecular function
Evidence codes: IBA biological aspect of ancestor; IDA direct assay; IEA electronic annotation; IMP mutant phenotype; IPI physical interaction

Genes annotated directly (9):
- coil (coilin): enables, IDA (part of Cajal body organization) PMID:19158395
- Fmr1 (Fragile X messenger ribonucleoprotein 1): enables, IDA (part of P-body assembly) PMID:34531401; IDA PMID:35165263
- fs(1)Yb (female sterile (1) Yb): enables, IPI with fs(1)Yb, lncRNA:flam PMID:31267711
- Ge-1 (Ge-1): enables, IMP PMID:21655181; IBA
- lncRNA:mimi (mimi): enables, IDA (has input Rbp9; has input fne; has input stau) PMID:36170367
- msl-2 (male-specific lethal 2): enables, IDA PMID:33208948
- mxc (multi sex combs): enables, IDA PMID:25694448
- Rbfox1 (RNA-binding Fox protein 1): enables, IDA PMID:29358748
- Wnk (Wnk kinase): enables, IDA (part of membraneless organelle assembly; part of cell volume homeostasis) PMID:36318922; IEA

Genes annotated directly: enables, IBA (4):
- Surf6 (Surfeit 6)
- CG34105 (uncharacterized protein)
- Edc3 (Enhancer of decapping 3)
- CG12491 (uncharacterized protein)

GO term: molecular condensate scaffold activity
Binding and bringing together two or more macromolecules in contact, permitting those molecules to organize as a molecular condensate.
Identifier: GO:0140693
Synonyms: phase separation nucleation activity; phase separation nucleator activity
Parent terms: is a protein-macromolecule adaptor activity
